# Cold-sensitive myotonia

Organism: Homo sapiens
Source: Human Phenotype Ontology gene annotations

An involuntary and painless delay in the relaxation of skeletal muscle following contraction or electrical stimulation that is induced by exposure to cold.

Genes with this phenotype in their diseases (1):
- SCN4A (sodium voltage-gated channel alpha subunit 4): Paramyotonia congenita of Von Eulenburg (ORPHA:684, frequent); Myotonia fluctuans (ORPHA:99734)

Identifier: HP:0012904
Parent terms: is a Myotonia
